Set: HOS
Species: Homo sapiens
Database: Harmonizome dataset CCLE Cell Line Gene Expression Profiles
Set type: cell line
Association: gene-cell line associations by differential expression of gene across cell lines
Measurement: gene expression by microarray

High expression (201):
FAM217A, ATP5MG, KMT2A, MRPL9, ICE1, MMUT, UBAP2L, FOXR1, SNAPIN, INTS3, ILF2, ARHGEF12, SMC5, EIF4E2, UBE4A, DHX33, LOC100652768, SRF, NDUFA10, TIGD1, PGM2, LOC100288637, THOC1, KMT5B, MRPS21,
CENPQ, TMEM88, DEK, CEBPZ, LRR1, TLCD5, ZNF876P, NPPB, EIF3J, PFAS, MYH10, WSB1, MYH3, PPIL1, GEMIN4, MUS81, DROSHA, TRAPPC4, NBPF3, NDUFS8, SKA3, DBF4B, SCO1, ALKBH1, MYL12B,
USP9X, NDC80, GTF3C4, STK25, PDHB, DTYMK, DCAF4, SNHG3, HAUS2, SSB, BRIX1, PRPF40A, POLR3C, MRPL11, EIF2S1, TPM3, METTL15, ZC3H14, ZNF843, CCT5, AMPH, CIDEA, PRPF3, DDX46, FERMT2,
ADAM33, NPY, MED31, MTHFD1, MIS12, FOXE3, MSANTD2, RNF214, TNN, NUP88, COLCA1, HSPA8, VPS45, CDK7, RTP3, GSC, SMCR8, MEIOC, NPAS4, ACAT2, RPE, RPA1, ZNF770, NUCLEOLIN, PSMD1,
ZAR1, ZNF641, PANK3, KNSTRN, RABGGTB, TEX10, ABCG4, TDRKH, SLAIN2, TCF15, TUFT1, XPO5, TSR1, OTUD7B, PALM2AKAP2, ENOSF1, FASTKD3, CHTOP, CEP78, PSMB4, ELAC2, HAX1, ECPAS, GTF2H1, AIF1L,
MICA, SLC10A4, B3GNT1, CEP164, CLUH, AASS, TRPC6, LY6G5B, SF3B4, ZNF687, PSMD4, NUP155, EIF2AK4, SCN2B, ELP1, FBXL21P, PAX6, KNL1, PCLAF, CKAP5, EMILIN2, CCDC66, EFTUD2, NUP153, MOCS1,
GLO1, RNF20, L2HGDH, TLL1, EMC6, FAM187B, HDLBP, RBP7, RABL6, NUP188, VCPKMT, TIPIN, PPWD1, CCT8, LY6K, CAPN10, LTAP1, DDX20, NDUFV1, ENTREP2, KLHL17, BEST2, KIF23, WDR75, BRMS1,
COMMD8, PMS1, CCDC148, QRFPR, IARS1, ANP32E, PAPOLB, YIF1A, LYSMD1, DPP8, HNRNPLL, SPDL1, RP2, MEIOB, PHF5A, MRPL21, MAMDC2, GATAD2B, AP4E1, LOC145474, PIP5K1A, CEP76, ANKRD33B, TARS1, SOX3,
CYB5D1

Low expression (148):
ADAM17, IPMK, LAMTOR2, SCAMP3, SLC39A11, KRTCAP2, SLC17A2, PLEKHS1, SAGE1, IL36R, ADAR, SSR2, LOC644135, FSCN2, CD300C, CDKL2, CFAP68, SLC33A1, POU3F2, PACRGL, TENM1, LRRC19, DCAF8, ZNF793, CA5A,
MFSD11, GOSR1, FLAD1, GMIP, SLC25A53, FNDC11, LOC100128288, CYP4X1, UBE3B, SYT4, CXCR2, CUL9, LOC653739, VPS26C, LOC339298, GHDC, RAB28, MKRN1, TM9SF4, FLOT2, CALN1, STMP1, ZNF333, PPP1R1A, PLCH2,
LRGUK, MAGEB6, NUB1, ZC3HAV1L, RNF103, EDDM3B, ZC3H6, CRLF3, GRM1, MLN, ZNF557, CLK2, FAM222B, DRD4, ITFG1, BPIFA3, HIBADH, ZNF746, KCNV1, LINC00208, ZNF786, IRAK4, FASTK, PDE3A, CNOT4,
FGF8, PYGO2, PP12613, LMBRD1, MEOX1, DNAJB2, S100A8, UGT1A8, FBXL9P, BCKDHA, NKAIN2, KRT6A, LINC00311, PROX1-AS1, FSIP2, CRELD1, CCDC125, IL22, GSTK1, C5orf47, DDX53, ARHGAP15, DCUN1D3, RIT1, PMVK,
SLC50A1, LMO2, B3GAT3, S100Z, FAM81B, EREG, TMEM59, ELANE, ZFTRAF1, RNASE1, DEFB1, TP53TG1, TBX19, UCN, LDHAL6B, BCL7B, DHRS1, KIDINS220, PRB1, ZNF282, TESK1, CT83, VPS28, SSH2, VMA22,
MGP, PSG1, ATRAID, LHCGR, FCRL1, PARP9, SCRT1, TOLLIP, PDIA4, DPT, TNFRSF11A, SLC60A1, FGF10, PROX2, TRAV8-1, SCP2, PICK1, SHARPIN, CALR3, MKLN1, ADCK5, ZNF212, RETREG3
